Gene list: TMC5 IDG ionchannel ARCHS4 coexpression
Species: Homo sapiens
Database: Enrichr library ARCHS4 IDG Coexp
Set type: genes whose expression correlates most with the named gene across public RNA-seq samples
Resource: http://amp.pharm.mssm.edu/archs4

Genes (299):
PRKCSH, TAF1D, RP11-544O24.2, PKMP2, PPIAP26, IGKV3D-15, H2BC18, MRPS21P1, PFAS, NCF1, IGKV1D-12, BCAP31P1, TNFSF9, H1-5, POU2AF1, H1-4, SETP22, H3C14, WNT10A, H3C1, ARHGAP44, HNRNPUL2-BSCL2, CLEC17A, CTD-2132N18.3, RP11-110J1.2,
DHFRP1, ACTBP2, H2BC15, IL21R, H1-3, RP11-231C18.3, H2BC3, AC136616.2, HMX3, IL4I1, RPS10-NUDT3, H4C2, LINC03040, ARHGDIA, H2AC13, H2AC6, TMEM107, H2BC7, HCG4P5, HNRNPLP1, CTD-2545M3.6, SKA2P1, RP11-514O12.4, HS6ST1P1, H2AC20,
ACTG1P12, IFIT1, MYO1G, YWHAZP5, OAS1, H2AC21, SPCS2P4, RP11-382N13.3, AC090602.2, CYP7B1, CORO7-PAM16, LDHAP7, SCARB1, YWHAZP2, AC002310.17, CR2, UBALD2, DNAJC5B, CFL1P3, TRBV29-1, CD79A, CCR10, HS3ST4, HMGB1P5, C19orf48P,
AC111155.1, ACTG1P4, H3C12, RP11-290H9.2, RP11-1012A1.4, H3C10, CTD-2410N18.5, MOGS, H2BC12, RABGGTB, SCDP1, AK4P1, MAGEA8, HLA-DRB1, H2AC18, H3C2, IGHV4-61, H2BC11, H2BC5, C20orf204, CT45A6, IFI6, H4C14, RP11-548K23.11, XXBAC-B562F10.12,
CRIP1, RAVER1, RP11-96O20.4, ST13P19, RP11-298A10.1, XXBAC-BPG246D15.9, PIK3R6, HIC1, PPIAL4A, H4C11, H2BC27P, YWHAZP7, INCENP, PLA1A, REEP4, SYNGR2, NOP56, GJA1P1, RP3-509I19.1, NUDT4P2, H3C13, CCL22, EIF2S2P4, HINT3, ANGPTL6,
H2BC17, AL358113.1, RP11-20I23.3, TNFRSF13B, CTC-429P9.4, F8A2, H2AC12, AC009133.22, MBD6, AC009299.5, H3C11, H3C4, AC005822.1, FSCN1, GPR15, KIFC1, H2BC14, KMT5AP1, EIF2S3B, NUDT4B, CH17-60O17.5, HNRNPL, RASGEF1C, AL365273.1, SEMA7A,
H2BC20P, CTD-3222D19.2, H2AC7, GSG1L, RPL7P60, RP1-34B20.21, PPAN-P2RY11, SNHG32, H2AC16, H1-2, H3C8, DDX39B, NUS1P1, CD48, CTC1, H3C3, H3P4, GPAT2, H4C6, RP11-553P9.1, CH17-12M21.1, TMEM185B, RCN1P2, SCARF2, TRIM6-TRIM34,
AC005943.2, RP11-574F21.3, H2BC13, CTU1, H2BC10, H4C5, RFTN1, UBQLN4P1, ANXA6, KRT18P16, LLFOS-48D6.2, H4C8, PPIB, UQCRFS1P1, BAX, HES7, H2AC11, RP11-887P2.3, FCGR2A, IGKV1D-39, AC002069.5, FMC1-LUC7L2, CD40, H3C15, RP5-837I24.1,
HMX2, PTMAP2, H2BC8, H4C1, RP11-294C11.2, CCNL1, NFKB2, DUSP2, EEF1A1P19, FCRLA, LAP3, HLA-DQB1, AC069368.3, CTD-2116N17.1, HLA-DRB3, ZNF638, VDAC1P5, H2AC15, PPAN, SLC52A2, ZBTB32, CBX3P1, NEDD8-MDP1, SUMO2P6, HLA-H,
UBE2MP1, H2AC8, H2BC6, CD70, CCL17, RP1-179P9.3, BTLA, TAP2, GAPDHP14, MTRNR2L7, MTND5P11, UBE2SP2, AC009065.1, ALYREF, FCER2, FSCN1P1, AC073610.5, CALM2P3, H2AC17, H2BP2, HLA-DOA, CTC-260F20.3, EEF1A1P13, PKMP5, CBX3P9,
EBI3, APOBEC3B, EIF1P3, NME1-NME2, RP11-20I23.1, TCEA1P2, ITGB1P1, H2AC4, RP11-330H6.5, PFDN6, RP11-516A11.1, IGHM, H4C16, HSPA8P18, H2AX, KRT18P25, SF3A2, RANP5, AC139143.2, ACTBP1, TNFRSF17, PTBP1P, H3C7, UBE2SP1, MEF2B,
EIF4HP1, H2AC14, RP11-321N4.5, H4C9, RP11-316K19.3, AC083873.4, CLIC4P1, CCDC134, CDC42P6, TMEM102, EEF1A1P9, TNFRSF8, TRBV11-3, RP11-140L24.4, PNOC, H2BC9, LY75-CD302, EEF1A1P5, RANBP1, ACTBP11, H2BC4, POTEKP, CD81, MAP1LC3B2
